miR-330-3p.1
Mus musculus, TargetScan Mouse

Method: predicted from conserved seed matches in 3' UTRs; 8mer sites are usually the strongest, then 7mer-m8 and 7mer-A1

Predicted targets whose best site is 7mer-1a (57):
1700025G04Rik Adra2b Apcdd1 Arrdc3 Atp6ap1 Atp8a2 Bsn Calm3 Caprin1 Ccdc71l Cd47 Cds2 Cnih3 Dele1 Dhfr Eef2k Elavl1 Emx2 Ereg Ergic1 Fras1 Fzd5 Gcn1 Hrk Kdm2a
Kif26b L1cam Ldhd Lrig2 Med14 Mxd1 Npat Pak4 Pcsk1n Prdm11 Rad9a Rap1b Rassf2 Rnf103 Rorb S1pr1 Scaf11 Sema3a Sfrp1 Skp1 Slc25a36 Slc4a3 Slc9a9 Spag17 Tbc1d10b
Tmem150b Tmem9b U2surp Ubn2 Usp2 Zfp318 Znrf3

Predicted targets whose best site is 7mer-m8 (452):
A830018L16Rik, Aatk, Abca2, Abhd2, Abhd4, Acbd3, Acbd5, Acsl6, Adam15, Adam19, Adcy9, Add2, Aff4, Afg2a, Agap2, Amot, Amph, Anks1, Ap2m1, Ap5m1, Apbb2, Apc, Aph1b, Api5, Apod,
Appl1, Arel1, Arhgef9, Ark2c, Arl5b, Armc1, Arpc1b, Asb7, Asphd2, Atoh1, B4galt5, Bbx, Bcl11b, Bcl6, Bclaf1, Bicral, Bmi1, Bmpr1a, Braf, Btg1, Btrc, C130074G19Rik, C8b, Cacna2d4, Cadm3,
Cald1, Calm1, Calml4, Capza1, Carm1, Carns1, Cbfa2t2, Ccdc112, Ccdc24, Ccdc71, Cdc42, Cdc42bpa, Cdh12, Cdip1, Cdk6, Cdr2, Celf1, Celf4, Cert1, Cggbp1, Cib4, Cks1b, Clcn5, Clspn, Cnbp,
Cnot10, Cnppd1, Col4a3, Col6a5, Cpsf7, Creb1, Crebbp, Crebl2, Crp, Ctdspl2, Cul3, Cyth3, D430041D05Rik, Dcp1a, Dctn2, Dcun1d1, Dcx, Dek, Dennd5b, Dennd6a, Dgkg, Dhx40, Diaph2, Dicer1, Dlg5,
Dlst, Dlx1, Dock9, Dpp10, Dpysl3, Dpysl5, Drd5, Ebf1, Ebf2, Eda, Eeig2, Efemp1, Efna3, Efnb3, Egr4, Eif3j1, Eif4e, Eif4ebp2, Eif5, Eif6, Elavl4, Eloa, Elp4, Enah, Entpd7,
Eomes, Epop, Eps8, Eps8l1, Erp29, Esr1, Etf1, Etnk1, Faf2, Fam114a1, Fam151b, Fam78a, Fbln5, Fbxl17, Fbxo34, Fbxo45, Fgfr1, Fntb, Foxg1, Foxj2, Fubp1, Fzd3, Gabra1, Gabra3, Gabrb1,
Galnt7, Gdf6, Ggact, Gigyf2, Gls, Gm17641, Gnao1, Gnl1, Gphn, Gpm6a, Gprasp2, Gprin3, Grb10, Gria3, Grid1, Gskip, Gspt1, Gtf2a1, Gtpbp4, Hif1a, Hivep2, Hk2, Hnrnpr, Hnrnpu, Hpcal4,
Id4, Igbp1, Iglon5, Igsf3, Il17rd, Il6ra, Ildr2, Ints6l, Ipcef1, Irx2, Itgb3bp, Itm2c, Itpk1, Jph3, Kcnip2, Kctd1, Kdsr, Kif1b, Kpna1, Lats1, Lhx6, Limd1, Lonrf3, Loxl4, Lpp,
Lratd1, Lrp12, Lrp6, Lrp8, Ltn1, Luzp1, Lyn, Lzic, Lzts1, Macir, Maml1, Map2k3, Map2k5, Map3k9, Mapre3, Mbnl1, Mbnl2, Mecom, Mef2a, Mef2c, Memo1, Mif4gd, Miga1, Mios, Mlec,
Mllt10, Mmd, Mocs2, Mospd2, Mphosph9, Mrfap1, Msl2, Mtch1, Mtmr9, Mtnr1a, Mtpn, Mybl1, Myrf, Naa30, Nat8l, Nceh1, Ncf2, Ncoa2, Nhej1, Nhsl2, Nkapd1, Nktr, Nme1-nme2, Nme2, Npas3,
Npcd, Nptxr, Nr4a3, Nsd1, Nsg1, Ntmt2, Nudt4, Nxpe3, Nynrin, Ogn, Onecut2, Otc, Pafah1b2, Paip2, Pakap, Panx3, Papola, Pcdh11x, Pcdh9, Pcmt1, Pcyt1b, Pdap1, Pde1a, Pde3b, Pdgfrb,
Pdzrn3, Phax, Phc2, Phc3, Picalm, Pik3ap1, Pik3r1, Pkp1, Plekhh2, Plin2, Plxna2, Plxna3, Pou2af1, Pou3f1, Ppm1e, Ppm1l, Ppp1cb, Ppp1r14c, Ppp1r1b, Ppp2ca, Prox1, Prune2, Ptgfrn, Ptk2b, Ptprm,
Pum2, Pxmp4, Rab8b, Raf1, Ranbp3, Rap1a, Rap2c, Rapgef6, Rbbp5, Rbm15, Rbmx, Rc3h1, Rcan1, Rccd1, Rcor3, Rfwd3, Rhobtb3, Rims3, Rlf, Rlim, Rmnd5a, Rnd3, Rnf111, Rnf214, Rpa1,
Runx3, S100b, Sall1, Sbno1, Scd2, Scml4, Sdc1, Sdccag8, Sec11c, Sec62, Selenoi, Serinc3, Serp1, Sesn3, Set, Sh3gl2, Sh3kbp1, Sh3pxd2a, She, Shisa9, Sipa1l1, Six1, Slc17a6, Slc1a4, Slc30a1,
Slc39a8, Slc5a9, Slc6a17, Slc7a14, Slit2, Smc6, Smg5, Smg7, Smim12, Smndc1, Snx30, Sod3, Sos2, Sox11, Sp4, Spop, Spred1, Srgap2, Srsf1, Ssh2, St7l, Strbp, Strn, Stxbp3, Sub1,
Sulf2, Sybu, Synpo2l, Syt7, Sytl2, Taf5, Tapt1, Tardbp, Tbcel, Tbx20, Tdrkh, Tead1, Tecpr2, Tenm3, Tet3, Tfeb, Tgfbr3, Tiparp, Tmed8, Tmem248, Tmem263, Tmprss11f, Tnfaip3, Tnks, Tnpo1,
Tnrc6b, Tox, Tpm3-rs7, Tra2b, Trib2, Trim2, Trim3, Trim41, Trim66, Trim71, Trip12, Trps1, Tspan15, Ttc9, Ube2e2, Ube2g1, Ube2k, Unc5c, Unkl, Usp13, Usp31, Vamp4, Vash2, Vegfd, Vkorc1,
Vps13a, Vti1a, Wdfy3, Wipi2, Xiap, Ylpm1, Ypel2, Ythdf2, Zbtb14, Zbtb44, Zc3h12b, Zc3h14, Zcchc24, Zdhhc18, Zfhx3, Zfp275, Zfp366, Zfp397, Zfp451, Zfp462, Zfp800, Zfp827, Zkscan1, Zkscan2, Zmat3,
Znrf2, Zscan20

Predicted targets whose best site is 8mer (331):
Sfmbt2, Grap2, Ago1, Zfp597, Rere, Tcf4, Maf, Gpr165, Cdh6, Sostdc1, Gan, Myh10, Rala, Triap1, Psd3, Gmeb2, Cilk1, Macrod2, Mier3, Psmd8, Hnrnpd, Rab3c, Osbpl9, Alg14, A1cf,
Yod1, Ldlrad4, Klf9, Tmem35a, Fem1b, Zfp148, Mal2, Gnptab, Ppp1r9a, Kitl, Ttll12, Fitm2, Smarca1, Rbm4, Nek7, Nfatc3, Ankrd40, Slco5a1, Card11, Ywhah, Ca8, Pgam5, Cd46, Tbl1xr1, Ndc1,
Gm21992, Meox2, Prdm8, Zfp410, Usp36, Rell1, Atp2b2, F12, Lgi2, Kansl1, Gramd2a, Csnk1a1, Kcnq3, Jade1, Slc60a1, Ankrd52, Trim44, Slc35a3, Senp1, Laptm4b, Antxr2, Hipk1, Slc10a7, Stxbp5l, Rsc1a1,
Ercc4, Id2, Il13ra1, Inpp1, Papln, Dbndd2, Tab3, Prr11, Fchsd2, Insl5, Asb13, Pomk, Cdyl2, Phlpp2, Ireb2, Cnot6, Nudcd3, Slc35e2, Dtl, Erbb4, Zfp367, Akr1c13, Zfp423, Bmpr2, Tnfsf15,
Metap2, Rock2, Ddi2, 9530068E07Rik, Fam120c, Mcur1, Pfn4, Srpk2, Elavl2, Ppargc1b, Sumf1, Trappc8, Cd24a, Abhd17c, Dram1, Ldlr, 1110065P20Rik, Bdnf, Arid5b, Epm2a, Purb, Dlx6, Tmod2, Ndnf, Trim24,
Asxl2, Nt5dc3, Hecw2, Klf7, Arhgap31, Tcirg1, Rspo2, Tcerg1, Pcdha10, Dcdc2a, Nol4l, Psd4, Asxl3, Diras2, Mapkap1, Lcor, Vgll1, Zbtb34, Otud7a, Syt5, Pitpnc1, Gatad2b, Dcp2, Ccnd3, Adra2a,
Tgfbr1, Cd28, Prkg1, Fcgr2b, Pura, Kctd18, Vps26b, Cbx2, Atp5mc1, Sumo3, Inhba, Jph1, Klhl34, Kdm5b, Prpf38a, Sin3a, Bach1, Etv5, Zbtb10, Kcna4, Mapre2, Irs4, Olig1, Txndc17, Nexmif,
Foxo3, Fnbp4, Tex2, Tmem196, Ip6k1, Saxo2, Cmpk1, Insig2, Dag1, Dnal1, Sh2d4b, Kcna2, Fga, Gjc1, Utp15, Eif2s1, Trim45, Dip2b, Usp45, Erc1, Slc39a5, Jazf1, Amigo1, Foxp2, Sestd1,
Gal, Grin2b, Hdac5, Mosmo, Errfi1, Rbms1, Agtr2, Sox6, Igf2bp1, Slc4a10, Shox2, Pim3, Abca5, Azgp1, Letm1, Spata18, Brk1, Rap2b, Nup58, Mybpc1, B4galt1, Rpp14, Col6a3, Abcc1, Rbm26,
Efna4, Bcl9, Tdg, Arih1, Dmrt1, Fbxw4, Yif1a, Dynll2, Ttll1, Nrg3, Fstl4, Gpam, Lmod1, Yars1, Frmpd4, Fam107b, Tuft1, Mylk4, Septin12, Ubl3, Rmp24, Rai2, Nudt12, Cdv3, Tmem106a,
Nyap2, Ephb3, Pphln1, Slc2a13, Ammecr1l, Arfgef2, Mark1, Heatr5b, Bicc1, Cd59a, Nfia, Surf2, Actr8, Nsmce3, Hoxc8, Dock5, Smad7, Kctd16, Cpsf2, Arl3, Rsf1, Rap2a, Slc26a3, Trak2, Rnf126,
Ankrd44, Kcnb2, P2ry4, Zfx, Rilpl1, Snap23, Pcdhb7, Kat2b, Prkrip1, Gpr27, Fbxo47, Actrt3, Atad1, Crispld1, Mtdh, Rsl24d1, Il1rapl1, Cdh1, Rnf38, Maea, Npffr1, Cep170, Tnik, Micu3, Dpy19l1,
Drp2, Runx2, Ppip5k2, Armcx6, Skida1, Stau1, Cpt1b, Minar1, Cxcl15, Samtor, Saal1, Frk, Acvr1, Thrb, Agk, Mob3c, B3gat2, Chrdl1, Pde4b, Pcgf3, Nhs, Pcm1, Dnajb5, Nkrf, Tmem258,
Nudt7, Pcgf5, Atp11a, Pnpla8, Mat2a, Gtf2h1
